ECM1
Homo sapiens, Harmonizome dataset Pathway Commons Protein-Protein Interactions

extracellular matrix protein 1. This gene encodes a soluble protein that is involved in endochondral bone formation, angiogenesis, and tumor biology. It also interacts with a variety of extracellular and structural proteins, contributing to the maintenance of skin integrity and homeostasis. Mutations in this gene are associated with lipoid proteinosis disorder (also known as hyalinosis cutis et mucosae or Urbach-Wiethe disease) that is characterized by generalized thickening of skin, mucosae and certain viscera. Alternatively spliced transcript variants encoding distinct isoforms have been described for this gene. [provided by RefSeq, Feb 2011] (NCBI Entrez Gene Database, 1893)

Link: http://www.ncbi.nlm.nih.gov/gene/1893
Set type: interacting protein
Association: protein-protein associations from low-throughput or high-throughput protein-protein interaction data
Measurement: association by data aggregation

Genes (9):
- HSPG2 (heparan sulfate proteoglycan 2)
- RERE (arginine-glutamic acid dipeptide repeats)
- BNIP3L (BCL2 interacting protein 3 like)
- SRPK1 (SRSF protein kinase 1)
- HECW2 (HECT, C2 and WW domain containing E3 ubiquitin protein ligase 2)
- ATN1 (atrophin 1)
- UBC (ubiquitin C)
- FBLN1 (fibulin 1)
- IRAK3 (interleukin 1 receptor associated kinase 3)
